Organism: Homo sapiens
Source: Harmonizome dataset GeneRIF Biological Term Annotations
Set type: biological term
Association: gene-biological term associations from literature-supported statements describing functions of genes
Measurement: association by literature curation

Genes (30):
- ADAM12 (ADAM metallopeptidase domain 12)
- ADCY5 (adenylate cyclase 5)
- ADIPOQ (adiponectin, C1Q and collagen domain containing)
- CASR (calcium sensing receptor)
- CDKAL1 (CDKAL1 threonylcarbamoyladenosine tRNA methylthiotransferase)
- CYP1A1 (cytochrome P450 family 1 subfamily A member 1)
- ENG (endoglin)
- F2 (coagulation factor II, thrombin)
- F5 (coagulation factor V)
- GSTM1 (glutathione S-transferase mu 1)
- GSTT1 (glutathione S-transferase theta 1)
- H19 (H19 imprinted maternally expressed transcript)
- HFE (homeostatic iron regulator)
- HHEX (hematopoietically expressed homeobox)
- HLA-A (major histocompatibility complex, class I, A)
- HNF4A (hepatocyte nuclear factor 4 alpha)
- IGF1 (insulin like growth factor 1)
- IGF2 (insulin like growth factor 2)
- IL1RN (interleukin 1 receptor antagonist)
- IL6 (interleukin 6)
- MASP2 (MBL associated serine protease 2)
- MBL2 (mannose binding lectin 2)
- MTHFR (methylenetetrahydrofolate reductase)
- PON1 (paraoxonase 1)
- RARRES2 (retinoic acid receptor responder 2)
- SDC1 (syndecan 1)
- SLC2A1 (solute carrier family 2 member 1)
- SLC2A9 (solute carrier family 2 member 9)
- VDR (vitamin D receptor)
- WNT2 (Wnt family member 2)

Gene list: birthweight
The mass or quantity of heaviness of an individual at BIRTH. It is expressed by units of pounds or kilograms. (Experimental Factor Ontology, EFO_0004344)
